Disease: congenital bile acid synthesis defect 5
Species: Danio rerio
Database: Alliance of Genome Resources disease annotations
Description: A congenital bile acid synthesis defect characterized by hepatomegaly, liver fibrosis and failure, splenomegaly, and elevated plasma levels of bile acid intermediates that has material basis in homozygous mutation in the ABCD3 gene on chromosome 1p21.
Identifier: DOID:0111066
Synonyms: ABCD3-RELATED CONDITION; CBAS5
Parent terms: is a congenital bile acid synthesis defect
Evidence codes: IEA electronic annotation

Associated genes (2):
- abcd3b (ATP binding cassette subfamily D member 3b): implicated via orthology, IEA based on ABCD3 (Hsa), Abcd3 (Mmu)
- abcd3a (ATP binding cassette subfamily D member 3a): implicated via orthology, IEA based on ABCD3 (Hsa), Abcd3 (Mmu)
